# NEK6

Organism: Homo sapiens
Source: miEAA, NPInter mature

microRNAs (15):
hsa-miR-124-3p, hsa-miR-1253, hsa-miR-1297, hsa-miR-2110, hsa-miR-26a-2-3p, hsa-miR-26b-3p, hsa-miR-3161, hsa-miR-370-3p, hsa-miR-4465, hsa-miR-506-3p, hsa-miR-564, hsa-miR-588, hsa-miR-644a, hsa-miR-645, hsa-miR-93-3p
